Organism: Mus musculus
Source: RegNetwork

Targets (26):
Bhlhe40, Bhlhe41, Bmal1, Cipc, Crebbp, Cry1, Cry2, Csnk1d, Csnk1e, Dbp, Ezh2, Gsk3a, Gsk3b, H3, H4c16, Kat2b, Kat5, Kmt2a, Nr1d1, Per1, Per2, Per3, Rora, Rorb, Rorc,
Sirt1

Regulator: Clock (clock circadian regulator)
